Organism: Mus musculus
Source: Enrichr library Allen Brain Atlas
Set type: genes expressed above or below the brain average in a brain structure
Resource: http://www.brain-map.org/

Up-regulated or higher (301):
A1cf, Aacs, Aasdh, Abtb1, Adam7, Adcy6, Adcy8, Adgrg2, Ager, Aipl1, Akirin1, Anapc7, Ankrd26, Anks3, Aph1a, Arid4b, Astl, Atg10, Atp10a, Barx2, Bend7, Birc7, Bmal2, Bmp4, Bnip1,
Bnip3l, Btla, C16ORF92, C16ORF96, C17ORF58, C1ORF115, C1ORF116, C1ORF64, C4ORF19, C4ORF26, C4ORF33, C9ORF114, Cables1, CALML5, Catsper3, Cavin2, Cbln4, Cbx3, Cby3, Ccdc148, Ccdc39, Ccl5, Ccn2, Cd300lb, Cd44,
Cdca2, Cdh2, Cdh20, Cdkn2b, Cebpa, Cenpb, Cenph, Cfap52, Chek1, Ckap2, Cldn9, Clrn3, Cobll1, Col4a3, Coq4, Cpped1, Cpsf4, Cpt1c, Crim1, Ctdp1, Ctsg, Cxxc4, Cyp1a1, CYP4A22, Cyp8b1,
Dbt, Dcbld2, Dcn, Dmwd, Dnajb12, Dok2, Dr1, Dsc3, Dsg2, Dzip3, Ebna1bp2, Edar, Eed, Eeig1, Efl1, Entr1, Epha3, Eps8l3, Ercc4, Ets1, Fam120a, Fam124a, Fam149b, Fancg, Fbf1,
Fem1a, Ffar2, Fgr, Foxn2, Fsd1l, Fsd2, Ftsj3, Fuca2, Gabpb2, Gdf5, Gimap4, Gimap8, Glis1, Gmip, Gpkow, Gpr61, Grb7, Grpr, Gstm2, H13, Hacd1, Hand1, Hc, Hic1, Hif1a,
Hnrnpul2, Hoxc11, Hoxd8, Hsd3b1, Hsh2d, Hspa1l, Htr4, Dap, Il2rg, Irgc, Isg15, Itga2b, Jag2, Kctd14, KIAA0101, Kif15, Kif27, Letm2, Lhfpl1, Lhx2, Lima1, Llgl2, Lrfn4, Lrrc32, Lrwd1,
Luzp2, Lyar, Lysmd4, Maco1, Mamstr, Man1b1, Mapk14, Mapk7, Marchf4, Mcm5, Mcm7, Mdc1, Mdfic, Mindy4, Mmp3, Mmrn2, Mob1a, Mms19, Msc, Mstn, Mucl3, Myct1, Myo3b, Myo9b, Nmur2,
Nol10, Nos3, Nppc, Nr4a2, Ntf3, Ntsr1, Nudt14, Ocrl, Osgin2, Pak2, Pakap, Pard3b, Parp3, Patz1, Pcdhb14, Pde11a, Pde6d, Pias4, PIH1D3, Pik3ap1, Pim2, Plin2, Plxdc2, Podnl1, Polq,
Pou2af3, Ppp1r15b, Ppp6c, Prdm10, Prlhr, Prpf38a, Prpf39, Prr23a1, Ptcra, Ptges3l, Pth2r, Ptprg, Ptrh2, Ptx3, Pxmp2, Rab43, Rcvrn, Rgs3, Rhbdf1, Rnft2, Ros1, Rpl3l, Rspo2, Rxfp1, Rxrb,
Samd4b, Sec16a, Senp8, Sfrp4, Siglecg, Six1, Slamf1, Slc10a7, Slc17a4, Slc26a8, Slc2a4, Slc30a4, Slc34a2, Slc35a4, Slc44a2, Slc9a4, Snx5, Sox6, Sp4, Sp7, Spink5, Srms, Srp14, Ssh1, Sstr1,
Stx11, Tbc1d19, Tbl1x, Tbx3, TCTE3, Tfdp1, Tgfb3, Thra, Tmc6, Tmem245, Tmem247, Togaram2, Top3a, Topors, Trarg1, Trim24, Trim56, Trpc5, Trps1, Tspan32, Tut1, Twist2, Ube2q1, Ubiad1, Ubl4b,
Uimc1, Usp10, Usp13, Usp53, Vamp4, Vezf1, Vma12, Vsig8, Washc3, Wdsub1, Wwtr1, Xcl1, Xpc, Ypel1, Zbtb10, Zbtb34, Zbtb40, Zbtb7b, Zc3h12a, Zc3h14, Zfp82, Zfp879, Zhx3, ZNF280B, ZNF449,
ZNF648

Down-regulated or lower (300):
Gpr139, Ormdl1, Gltp, Clic4, Acadm, Itih5, Fabp4, Ppp4r1, Gys2, Fam169a, Cdkn3, Cacna1c, Foxj1, Isl1, Nudcd1, Ttyh2, Plekha8, Add1, Fam3b, Ctrl, Rpe65, Tmem79, Aldh9a1, Lin7c, Glra1,
Arl2bp, Tns2, Tppp3, Tsr2, Dnajc5b, Glp1r, Lrrc20, Or13g1, Slc25a13, Tsen15, Gp2, Dnmt3b, Tdrd1, Cfh, Sfr1, Gpat3, Klk6, Plod1, Tmco1, Slc5a9, Adamts5, Cd82, Nfyc, Tbxas1, Utf1,
Slc7a10, Hdac8, Ankfn1, C14ORF119, Lonp2, Tifab, Klf15, Zmym5, Lzic, Idh2, SIGLEC8, Tmem184b, Or52h1, Krtcap3, Hadh, Itgb1, Srd5a2, Flt1, Col15a1, Rassf8, ZNF205, Rps26, Mst1, Nrip2, Adamts10,
Uts2, Rspo1, Cpsf1, Amtn, Rab31, Nova1, Lims2, Plp2, Bbc3, Hoxb4, Ncoa7, Oasl2, Ing1, Pstpip2, Tnfsf18, Dtd1, Vwce, Klhl32, Zfp579, Pon3, Trim63, Esd, Cdo1, Mbnl2, Ahr,
Plin4, Psmg2, Spesp1, Recql5, ZNF251, Zfp775, Itgad, Nog, Scrn2, Slc17a6, Telo2, Fxyd4, Rhobtb3, Marchf8, Ddx52, Rtl3, FAM127A, Tchp, Scg2, Sall4, Ptx4, Dynlt2b, Slain1, Prc1, Zic3,
Slc25a15, Arl9, Rab13, Gng3, Map6d1, Hpn, Lsamp, Spag4, Csrp1, Ddr1, Zfp276, Ptar1, Lingo4, Ninj2, Bicra, Kcne3, Helb, Or6f1, H2bc4, Ube2j1, Golgb1, C16ORF52, Asb1, Hvcn1, Vps26b,
Usp42, Pigs, Cep43, Npas4, Them5, Chst3, Shox2, Bcl2, Septin4, Pappa2, C3ORF20, Arrdc5, Wdfy4, Pdyn, Mark4, Acyp2, Pnma3, Trim50, Itm2a, Myo1d, Lif, Mrps15, Gtf2f2, Fkbp9, REG1B,
Sufu, Ncoa4, Slc4a9, Ap2a1, Gnb3, Zfhx4, Aldh1l1, Rasl11a, Mrpl20, Rbl2, Upk3b, Ube2z, Myl12b, Glb1l, Per3, Abhd4, Trim14, Klf7, Klhl8, Ccl11, Rbm27, H3c8, Or2ag1, Arhgef40, C17ORF99,
Arhgap36, Ddx19b, Ufc1, Rbbp6, Ebf3, Cab39, Dck, Banf1, Atp1b3, Mogs, Clec14a, Prpsap2, Gsx1, Tmem47, Anxa1, Hapln2, Frs3, Scrt2, Ttc16, Atpsckmt, Gpr15, Pknox1, Hadha, Cdc37l1, Htt,
Nefl, Glul, Anapc4, Spata3, Pcbd1, C11ORF65, Gale, Lcor, Ceacam19, Txndc8, OR51T1, Slc34a1, Bpnt2, Vwf, Pank2, Msi1, Phactr3, Cramp1, Rrm2b, Cyb5d1, Apeh, Tmem39a, Map3k10, Dhrs13, Rpn2,
Gpx1, Fastkd3, Uck2, Fbxo3, Nt5c3, Ppp1r9a, Or6s1, Enpep, Lrrtm2, Ccndbp1, Enpp4, Trnt1, Vat1, Krtdap, Aldh1a2, Tnfsf14, Nop10, Gstp1, Zfhx3, Auh, Phb2, Fign, Ston2, Sh3d19, Dclre1b,
Foxd4, Slc26a3, Slc1a7, Pramel13, Mpst, Nol12, Hadhb, Grm6, Ltbp3, Tmx3, Slc9a8, Ptgfr, Dlat, Plaat1, Pld5, Pkn2, Mns1, Teddm1a, Odf4, Ddc, Fchsd1, Ezr, Marchf3, Itga2, Tbx2

Set: Entorhinal area, lateral part
